methionine adenosyltransferase activity
Gallus gallus, Gene Ontology annotations

Catalysis of the reaction: ATP + L-methionine + H2O = phosphate + diphosphate + S-adenosyl-L-methionine.

Identifier: GO:0004478
Parent terms: is a transferase activity, transferring alkyl or aryl (other than methyl) groups
Aspect: molecular function
Evidence codes: IBA biological aspect of ancestor; IEA electronic annotation

Genes annotated directly (3):
- MAT1A (methionine adenosyltransferase 1A): enables, IEA; IBA
- MAT2L (methionine adenosyltransferase 2 like): enables, IEA; IBA
- MAT2L2 (methionine adenosyltransferase 2 like 2): enables, IEA; IBA
